Relations of Homo sapiens IRGC in curated interaction databases, through Pathway Commons

IRGC interacts with AP3S1 (IntAct/BioGRID) [PMID 28514442]; APP (BioGRID) [PMID 21832049]; ATP12A (IntAct/BioGRID) [PMID 28514442, 33961781]; CCNDBP1 (IntAct/BioGRID) [PMID 32296183]; FBXL18 (IntAct/BioGRID) [PMID 28514442, 33961781]; HNRNPK (IntAct/BioGRID) [PMID 32296183]; MCU (IntAct/BioGRID) [PMID 28514442, 33961781]; MYF6 (IntAct/BioGRID) [PMID 28514442, 33961781]; OMA1 (IntAct/BioGRID) [PMID 28514442, 33961781]; PI4K2A (IntAct/BioGRID) [PMID 28514442, 33961781]; PRKN (BioGRID) [PMID 35256949]; RAP1GDS1 (IntAct/BioGRID) [PMID 28514442, 33961781]; RHOA (IntAct/BioGRID) [PMID 28514442, 33961781]; RPS6KA1 (IntAct/BioGRID) [PMID 28514442, 33961781]; RPS6KA2 (IntAct/BioGRID) [PMID 28514442, 33961781]; RPS6KA3 (IntAct/BioGRID) [PMID 28514442]; SLC26A6 (IntAct/BioGRID) [PMID 28514442]; TMT1B (IntAct/BioGRID) [PMID 28514442, 33961781].